# pacap

Organism: Homo sapiens
Source: Harmonizome dataset GeneRIF Biological Term Annotations
Set type: biological term
Association: gene-biological term associations from literature-supported statements describing functions of genes
Measurement: association by literature curation

Genes (15):
- ADCYAP1 (adenylate cyclase activating polypeptide 1)
- ADCYAP1R1 (ADCYAP receptor type I)
- CCL3 (C-C motif chemokine ligand 3)
- CCL5 (C-C motif chemokine ligand 5)
- CLU (clusterin)
- FPR2 (formyl peptide receptor 2)
- GNRH1 (gonadotropin releasing hormone 1)
- IFNG (interferon gamma)
- IL10 (interleukin 10)
- LEP (leptin)
- MZB1 (marginal zone B and B1 cell specific protein)
- SELENOT (selenoprotein T)
- VIP (vasoactive intestinal peptide)
- VIPR1 (vasoactive intestinal peptide receptor 1)
- VIPR2 (vasoactive intestinal peptide receptor 2)
